HslUV protease complex
Dictyostelium discoideum, Gene Ontology annotations

A protein complex that possesses ATP-dependent protease activity; consists of an ATPase large subunit with homology to other ClpX family ATPases and a peptidase small subunit related to the proteasomal beta-subunits of eukaryotes. In the E. coli complex, a double ring-shaped homohexamer of HslV is capped on each side by a ring-shaped HslU homohexamer.

Identifier: GO:0009376
Synonyms: ClpYQ protease complex
Parent terms: is a cytosolic proteasome complex
Aspect: cellular component
Evidence codes: IBA biological aspect of ancestor; IEA electronic annotation

Genes annotated directly (2):
- DDB_G0269282 (hypothetical protein): part of, IEA
- DDB_G0288593 (hypothetical protein): part of, IEA; IBA
